negative regulation of macroautophagy
Homo sapiens, Gene Ontology annotations

Any process that stops, prevents, or reduces the frequency, rate or extent of macroautophagy.

Identifier: GO:0016242
Synonyms: down regulation of macroautophagy; down-regulation of macroautophagy; downregulation of macroautophagy; negative regulation of starvation-induced autophagy
Parent terms: is a negative regulation of autophagy; is a regulation of macroautophagy
Regulates: negatively regulates macroautophagy
Child terms with annotated genes: negative regulation of autophagosome maturation (5); negative regulation of mitophagy (9); negative regulation of autophagosome assembly (11); negative regulation of aggrephagy (2)
Aspect: biological process
Evidence codes: IBA biological aspect of ancestor; IDA direct assay; IMP mutant phenotype; ISS sequence or structural similarity; NAS non-traceable author statement

Genes annotated directly (10):
- AKT1 (AKT serine/threonine kinase 1): involved in, NAS (part of anoikis) PMID:23778976
- EGFR (epidermal growth factor receptor): involved in, IDA PMID:32926474
- LRRK2 (leucine rich repeat kinase 2): involved in, IMP PMID:19640926
- MTOR (mechanistic target of rapamycin kinase): acts upstream of or within, IDA PMID:25327288 | involved in, IBA
- PIK3CA (phosphatidylinositol-4,5-bisphosphate 3-kinase catalytic subunit alpha): involved in, NAS (part of anoikis) PMID:23778976
- PINK1 (PTEN induced kinase 1): involved in, IMP PMID:19279012
- QSOX1 (quiescin sulfhydryl oxidase 1): involved in, IMP PMID:24475161
- SMCR8 (SMCR8-C9orf72 complex subunit): involved in, IMP PMID:28195531
- TSC1 (TSC complex subunit 1): involved in, ISS (occurs in hippocampal neuron)
- USP36 (ubiquitin specific peptidase 36): involved in, IMP PMID:22622177

Further genes annotated to more specific terms (21):
SCFD1 NUPR1 RBX1 SEC22B TSC2 FEZ2 FEZ1 VPS13C CLEC16A HTRA2 MTM1 FBXL4 LYPLA1 TSPO PPTC7 TMEM39A USP30 RUBCN UBQLN4 HDAC6 PHF23
